Organism: Sus scrofa
Source: Gene Ontology annotations
Aspect: biological process
Evidence codes: IEA electronic annotation

Genes annotated directly (1):
- LALBA (lactalbumin alpha): involved in, IEA

GO term: lactose biosynthetic process
The chemical reactions and pathways resulting in the formation of lactose, the disaccharide galactopyranosyl-glucose.
Identifier: GO:0005989
Synonyms: lactose anabolism; lactose biosynthesis; lactose formation; lactose synthesis
Parent terms: is a lactose metabolic process; is a disaccharide biosynthetic process
